# interlobular artery

Organism: Mus musculus
Source: Alliance of Genome Resources curated wild-type expression
Aspect: anatomical structure

Genes expressed here (11):
- Actc1 (actin, alpha, cardiac muscle 1): (TS28, RNA in situ)
- Akr1b7 (aldo-keto reductase family 1, member B7): (TS26, RNA in situ)
- Cdh11 (cadherin 11): (TS28, RNA in situ)
- Csrp1 (cysteine and glycine-rich protein 1): (TS28, RNA in situ)
- Depp1 (DEPP1 autophagy regulator): (TS26, RNA in situ)
- Efnb2 (ephrin B2): (TS28, knock-in reporter) PMID:11729236
- Kdr (kinase insert domain protein receptor): (TS28, knock-in reporter) PMID:11729236
- Myh11 (myosin, heavy polypeptide 11, smooth muscle): (TS28, RNA in situ)
- Nkx3-1 (NK3 homeobox 1): (TS28, RNA in situ) PMID:10415359
- Nuak1 (NUAK family, SNF1-like kinase, 1): (TS28, RNA in situ)
- Ren1 (renin 1 structural): (TS26, RNA in situ)

Identifier: EMAPA:28212
Parent terms: part of renal cortical arterial system; part of renal vasculature; part of renal arterial system; part of renal large blood vessel
